regulation of peptidase activity (GO:0052547)
Mus musculus, miEAA, GO Annotations indirect mature

microRNAs (6):
mmu-miR-17-5p mmu-miR-19b-3p mmu-miR-203-3p mmu-miR-297a-5p mmu-miR-301b-3p mmu-miR-340-5p
